# Macrophage, Red pulp

Organism: Mus musculus
Source: CellMarker 2.0
Tissue: Red pulp
Condition: normal

Marker genes (2):
- Vcam1 (vascular cell adhesion molecule 1): experiment (PMID 31414712)
- Adgre1 (adhesion G protein-coupled receptor E1): reported as F4/80; experiment (PMID 31414712)

Cell Ontology: CL:0000235
Papers: Bhlhe40 and Bhlhe41 transcription factors regulate alveolar macrophage self-renewal and identity. The EMBO journal 2019 (PMID 31414712)
